Organism: Drosophila melanogaster
Source: Gene Ontology annotations
Aspect: biological process
Evidence codes: IBA biological aspect of ancestor; IGI genetic interaction; IMP mutant phenotype

Genes annotated directly (22):
- alphaTub84D (alpha-Tubulin at 84D): involved in, IMP PMID:9188100
- ana1 (anastral spindle 1): involved in, IMP PMID:19293139
- asl (asterless): involved in, IMP PMID:18854586
- B9d2 (B9d2): involved in, IMP PMID:27646273
- Bug22 (Basal body up regulated gene 22): involved in, IMP PMID:24414207; IBA
- Cby (Chibby): involved in, IMP PMID:22508513; IGI with dila PMID:27646273
- Cep135 (Centrosomal protein 135kDa): involved in, IMP PMID:19321663; IMP PMID:20392737; IMP PMID:22898782
- CG12395 (uncharacterized protein): involved in, IMP PMID:40492112
- CG13032 (uncharacterized protein): involved in, IMP PMID:40492112
- CG16719 (uncharacterized protein): involved in, IGI with CG12395 PMID:40492112
- dila (dilatory): involved in, IGI with Cby PMID:27646273; IBA
- Fmr1 (Fragile X messenger ribonucleoprotein 1): involved in, IMP PMID:15183715
- hmw (hemingway): involved in, IMP PMID:24554765
- Klp59D (Kinesin-like protein at 59D): involved in, IMP PMID:27646273
- Mst84Da (Male-specific RNA 84Da): involved in, IGI with Mst84Db, Mst84Dc, Mst84Dd PMID:1684716
- Mst84Db (Male-specific RNA 84Db): involved in, IGI with Mst84Da, Mst84Dc, Mst84Dd PMID:1684716
- Mst84Dc (Male-specific RNA 84Dc): involved in, IGI with Mst84Da, Mst84Db, Mst84Dd PMID:1684716
- Mst84Dd (Male-specific RNA 84Dd): involved in, IGI with Mst84Da, Mst84Db, Mst84Dc PMID:1684716
- nsr (novel spermatogenesis regulator): involved in, IMP PMID:21203494
- orb2 (orb2): involved in, IMP PMID:23209437
- SAK (Sak kinase): involved in, IMP PMID:16326102
- tctn (tectonic): involved in, IMP PMID:27646273

Genes annotated directly: involved in, IBA (6):
CG17118, CG17687, CG34297, CG6980, TTLL1A, TTLL1B

Shown not to apply (2):
- Klp64D (Kinesin-like protein at 64D): involved in, IMP PMID:14521834
- Kap3 (Kinesin associated protein 3): involved in, IMP PMID:14521834

GO term: sperm axoneme assembly
The assembly and organization of the sperm flagellar axoneme, the bundle of microtubules and associated proteins that forms the core of the eukaryotic sperm flagellum, and is responsible for movement.
Identifier: GO:0007288
Parent terms: is a developmental process involved in reproduction; is a axoneme assembly; part of sperm flagellum assembly
